Organism: Homo sapiens
Source: miEAA, GO Annotations indirect mature

microRNAs (125):
hsa-let-7a-5p, hsa-let-7b-5p, hsa-let-7c-5p, hsa-let-7e-5p, hsa-miR-1237-3p, hsa-miR-124-3p, hsa-miR-1248, hsa-miR-1265, hsa-miR-1299, hsa-miR-130b-5p, hsa-miR-132-3p, hsa-miR-1343-5p, hsa-miR-139-3p, hsa-miR-145-5p, hsa-miR-146a-5p, hsa-miR-146b-5p, hsa-miR-147a, hsa-miR-152-3p, hsa-miR-155-5p, hsa-miR-17-3p, hsa-miR-185-5p, hsa-miR-190a-3p, hsa-miR-192-5p, hsa-miR-204-5p, hsa-miR-205-5p,
hsa-miR-211-5p, hsa-miR-215-5p, hsa-miR-223-5p, hsa-miR-2278, hsa-miR-2861, hsa-miR-297, hsa-miR-299-3p, hsa-miR-29b-3p, hsa-miR-30a-5p, hsa-miR-30b-5p, hsa-miR-30c-5p, hsa-miR-30d-5p, hsa-miR-30e-5p, hsa-miR-3120-3p, hsa-miR-3150a-3p, hsa-miR-3151-5p, hsa-miR-3175, hsa-miR-3180-5p, hsa-miR-329-3p, hsa-miR-330-5p, hsa-miR-335-5p, hsa-miR-34a-5p, hsa-miR-3617-5p, hsa-miR-362-3p, hsa-miR-3667-3p,
hsa-miR-376a-3p, hsa-miR-376b-3p, hsa-miR-378a-3p, hsa-miR-378b, hsa-miR-378c, hsa-miR-378d, hsa-miR-378e, hsa-miR-378f, hsa-miR-378h, hsa-miR-378i, hsa-miR-3919, hsa-miR-3924, hsa-miR-3925-5p, hsa-miR-3938, hsa-miR-3941, hsa-miR-422a, hsa-miR-4306, hsa-miR-4447, hsa-miR-4472, hsa-miR-4495, hsa-miR-4524b-3p, hsa-miR-4638-3p, hsa-miR-4644, hsa-miR-4666b, hsa-miR-4753-3p,
hsa-miR-4755-5p, hsa-miR-4764-5p, hsa-miR-4782-5p, hsa-miR-4789-3p, hsa-miR-4789-5p, hsa-miR-491-5p, hsa-miR-5006-3p, hsa-miR-500a-5p, hsa-miR-501-5p, hsa-miR-5010-3p, hsa-miR-5011-5p, hsa-miR-502-3p, hsa-miR-503-5p, hsa-miR-511-3p, hsa-miR-516b-5p, hsa-miR-5195-5p, hsa-miR-520a-5p, hsa-miR-525-5p, hsa-miR-551b-5p, hsa-miR-561-5p, hsa-miR-567, hsa-miR-5706, hsa-miR-586, hsa-miR-603, hsa-miR-605-5p,
hsa-miR-623, hsa-miR-641, hsa-miR-6731-5p, hsa-miR-6734-3p, hsa-miR-6742-5p, hsa-miR-675-3p, hsa-miR-6763-5p, hsa-miR-6796-5p, hsa-miR-6818-5p, hsa-miR-6825-5p, hsa-miR-6830-5p, hsa-miR-6832-3p, hsa-miR-6844, hsa-miR-6867-5p, hsa-miR-6868-3p, hsa-miR-6881-5p, hsa-miR-6888-5p, hsa-miR-7153-5p, hsa-miR-7844-5p, hsa-miR-8080, hsa-miR-8085, hsa-miR-8485, hsa-miR-873-3p, hsa-miR-9-3p, hsa-miR-939-5p

microRNA set: central nervous system myelination (GO:0022010)
